NONHSAG014238
Homo sapiens, miEAA, NPInter mature

microRNAs (2):
hsa-miR-1197 hsa-miR-338-3p
